Structure: tracheal lateral trunk anterior branch primordium
Species: Drosophila melanogaster
Database: Alliance of Genome Resources curated wild-type expression
Description: Anteriorly directed ventral branch of the tracheal primordium that gives rise to the anterior portion of the lateral trunk in each tracheal metamere. It arises as the anterior side of a bifurcation at the ventral end of the tracheal primordium during stage 12. It fuses with posterior branch of the lateral trunk of the next segment to its anterior during stage 14 or 15.
Identifier: FBbt:00000234
Synonyms: LTa
Parent terms: is a tracheal branch primordium; is a primary segmental tracheal branch primordium; part of tracheal lateral trunk primordium

Genes expressed here (2):
- btl (breathless): (embryonic stage 14, RNA in situ) PMID:9374395; (embryonic stage 13, RNA in situ) PMID:9374395
- wdp (windpipe): (embryonic stage 15, RNA in situ) PMID:11804792
